# achromatopsia 4

Organism: Saccharomyces cerevisiae S288C
Source: Alliance of Genome Resources disease annotations
Evidence codes: IEA electronic annotation

An achromatopsia that has material basis in homozygous or compound heterozygous mutation in the GNAT2 gene on chromosome 1p13.

Associated genes (2):
- GPA1 (guanine nucleotide-binding protein subunit alpha): implicated via orthology, IEA based on GNAT2 (Hsa), Gnat2 (Mmu)
- GPA2 (guanine nucleotide-binding protein subunit alpha): implicated via orthology, IEA based on GNAT2 (Hsa), Gnat2 (Mmu)

Identifier: DOID:0110010
Synonyms: ACHM4; GNAT2-RELATED CONDITION; GNAT2-RELATED DISORDERS
Parent terms: is a achromatopsia; is a Hereditary Eye Diseases
